ZNF286A (zinc finger protein 286A)
Homo sapiens, ChEA3, GTEx co-expression library

Content: the 300 genes whose expression follows the factor's most closely across GTEx samples

Co-expressed genes (300):
ZNF286B, ZFP82, ZNF260, ZFP37, ZNF283, GPALPP1, GNPDA2, ZNF785, ZFP30, PHF6, ZNF221, ZNF461, HNRNPA1L2, YEATS2, ZNF225, MOSMO, PUS7L, ZNF566, ZNF285, ZNF790-AS1, ZNF112, ZNF568, ZSCAN23, SPIN3, KIAA1586,
DCAF17, ZNF484, BBS7, ZNF626, ZNF337, ZNF32-AS1, ZNF470, CEP290, ZNF549, USP45, FAM133B, ZNF510, WDR75, MAP3K7, ZBTB12, NSD3, MEX3A, ZNF614, NUDT21, ZNF519, NKAPD1, ARL10, GLMN, SMARCAD1, PURB,
ZNF37A, ZNF227, LINC02449, ZNF732, ZNF175, ZNF665, EML5, GOPC, CAND1, ZNF347, ZNF585B, TAS2R4, NLGN2, TRAF3IP2-AS1, ZNF132, PGBD1, ZNF528, RGS17, ZNF738, ZNF660, ZNF214, ZNF721, UPF3B, ZBTB41, ZNF354C,
SLC35B4, SOCS5, RIMOC1, TAS2R14, PROX2, ZNF32-AS2, ZNF420, ZSCAN26, MBLAC2, HACE1, FIGNL1, FAM218A, DROSHA, LINC00630, ZNF454, TSLIG3B, NF1, ZBED8, TAS2R5, ANKRD13C, CFL1P1, ZNF585A, ZMYM4, CFAP418, ZNF146,
FAM66B, PRR3, PSIP1, ZNF527, BAZ1B, ZNF625, ZIK1, ZNF14, RPAP2, PAXIP1-AS2, PRELID3A, ZNF547, CAMSAP2, ZNF471, BICD1, PCDHGA6, ZNF529, FGD1, TAS2R19, KIDINS220, ZNF605, PLEKHA8, ZNF582-DT, ZSCAN12, STAM-DT,
TBCK, NAV3, DNAJC9, HEATR6, MTBP, MATR3, ZNF714, TSPAN5, ZNF248, TOGARAM1, CHIC1, ZFP90, ZNF781, TXLNG, PPAT, BIVM, CPSF6, ZNF542P, RUFY2, TYW3, TUBGCP4, USP51, ZNF790, ZNF594, ZNF615,
RBFOX2, ZNF583, KMT2A, FKTN, KCTD6, ZNF567, POLR3G, LRRC58, ZNF623, HNRNPA1, TMSB15B, ZDBF2, RBFADN, INTS2, CEP170, TMCC1-DT, GNB5, CPLANE1, ZNF793, ATG12, ZNHIT6, TRPC1, GDNF-AS1, PCDHA7, ZNF382,
PCNX4, NUCKS1, ZNF681, MAP3K12, TSLIG2, MBD5, ZSCAN20, GPRASP1, GTF2H3, ZNF391, TRIO, OBI1, SPOCK1, LINC02102, ZFP14, NCBP2, ZC2HC1A, IPO9, B4GALT6, BOLA3-DT, CROCCP3, ZNF582, KLHL9, ZNF418, ZNF493,
WAC, BPTF, RBM4B, ZNF702P, PRRC2B, ZNF320, ZNF404, SOX12, PCNP, SART3, AKAP11, EEF1A1, RNPEPL1, ZNF329, BDP1, ZNF718, KHDRBS1, UBXN7, TAF1A, YAE1, SLC6A15, MCM3AP-AS1, SET, MORF4L2, NAP1L1,
LATS1, ZC3H12B, PHAX, NAE1, ZNF30, THAP10, PRDM2, GPR173, USP22, PCDHGA7, GSTK1, RPE, TIGD7, AASDH, ZFP69B, PINLYP, TOP2B, CNTNAP1, RAB3GAP2, TRIM44, U2SURP, ZC3HAV1L, LINC01772, ZNF501, DNM2,
ANGEL2, CECR7, LINC02693, MINDY2, EEF2, PABPC5, TSPYL3, ZFP28, ARB2A, KRABD5, UBE3D, FAM66C, LRCH3, ELP2, KCND2, POGLUT2, WASIR2, POLR3F, NEMF, EDA2R, POMK, PMS2, GPRASP3, RPL7L1, EXOSC2,
DHX33, CEP97, ZNF177, SLC25A17, USP48, RPL4, ZNF17, ZNF253, ZNF197, PCDHGA11, MKRN7P, DYNC1H1, DNM1L, BBS10, MSANTD4, ZNF607, ZNF419, ATRX, ZNF521, PCDHGB2, PPP2R5A, ZNF284, KRABD4, SRGAP2C, BRIX1
